NR5A2 (mouse)
Mus musculus, Enrichr library TRANSFAC and JASPAR PWMs

Set type: genes with a predicted binding motif of a transcription factor near the promoter
Resource: http://jaspar.genereg.net/html/DOWNLOAD/

Genes (1748):
Marchf1, 1110038F14Rik, 1600012H06Rik, 1700010B08Rik, 1700067P10Rik, 1810055G02Rik, 2310030G06Rik, 2410137M14Rik, 2510039O18Rik, 2900092C05Rik, 3300002I08Rik, 4921524J17Rik, 4930578I06Rik, 5430421N21RIK, 6030498E09Rik, Septin8, 9930012K11Rik, A130010J15Rik, Aamdc, Aasdh, Loricrin, Abca3, Abcb11, Abcb1b, Abcc12,
Abhd1, Abhd12, Abhd16b, Ablim1, Abr, Acad10, Acad12, Acan, Acbd6, Ccr10, Acp3, Acp4, Acrv1, Acsbg2, Acsbg3, Acsf2, Acsl1, Actl10, Acy1, Adam17, Adam29, Adamts16, Adamtsl2, Adcy5, Adgre5,
Adk, Adprh, Adprhl1, Adprs, Adrb1, Aebp2, AF366264, Agap1, Agap2, Agpat2, Ahnak, AI464131, AI607873, AI646023, Aif1l, Aipl1, Akain1, Akap10, Aknad1, Akr1b7, Akt1, Akt2, Alas1, Aldh1a3, Aldh1a7,
Aldh3a2, Alg14, Alg6, Amd1, Amd2, Amh, Amhr2, Amn, Amz1, Anapc1, Anapc10, Ang2, Ankrd33b, Ankrd37, Ankrd53, Ankrd60, Ankzf1, Anpep, Anxa11, Anxa4, Anxa6, Anxa7, Ap1m1, Ap1m2, Ap2a2,
Apbb1, Apob, Apod, App, Aqp1, Aqp3, Aqp7, Araf, Arap1, Arfgef3, Arhgap17, Arhgap24, Arhgap30, Arhgap40, Arhgap6, Arhgap8, Arid1b, Arl14ep, Arl6ip6, Arsg, Arsk, Dok1, As3mt, Asic2, Asic4,
Aspg, Asphd1, Asxl3, Atad2, Atat1, Atoh8, Atp1a3, Atp2b2, Atp4a, Atp6v0a4, Atp6v1g3, Atp8b2, Atrn, Atxn1, Atxn10, Atxn2, Atxn7l3, AU022751, AW555464, Axin1, AY358078, Bag1, Baiap2l2, Barhl1, Basp1,
Bbof1, BC018465, BC021785, BC022687, BC032203, BC048403, BC048943, BC049635, BC052040, BC056474, BC067068, BC068281, BC147527, Bcam, Bcap29, Bcar1, Bcas3, Bdnf, Bend7, Bex6, Bglap3, Bin1, Birc2, Blcap, Bloc1s4,
Bmyc, Boc, Borcs5, Bpifb6, Brap, Brd1, Brd4, Bscl2, Bsn, Bsnd, Btnl10, Bub1, C1ql1, C1ql4, C1qtnf5, C1qtnf6, C1s2, C87436, Ca15, Ca4, Cab39l, Cabp4, Cabp7, Hpca, Cacna1s,
Cacng1, Cage1, Calcoco2, Calm4, Calm5, Calr3, Camk1d, Camk2n1, Camkk2, Camsap3, Canx, Capn11, Capn7, Capn8, Caprin2, Carmil1, Cars1, Cass4, Cat, Catsper1, Cbarp, Cbl, Cbr1, Cbx1, Cbx4,
Cby2, Cc2d1a, Ccdc121rt2, Ccdc154, Ccdc175, Ccdc187, Ccdc192, Ccdc3, Ccdc33, Ccdc68, Ccdc70, Ccdc71, Ccdc73, Ccdc7a, Ccdc7b, Ccdc8, Ccdc87, Ccdc88a, Ccdc9, Ccin, Cckbr, Ccnk, Ccr6, Ccsap, Cct6a,
Cd101, Cd151, Cd209g, Cd27, Cd300e, Cd300lf, Cd3e, Cd68, Cdc14b, Cdc34, Cdh15, Cdkn1a, Cdx1, Ceacam2, Celf3, Cend1, Cenpo, Cep19, Ces4a, Cfap119, Cfap221, Cfap36, Cfap43, Chad, Chchd4,
Chchd5, Chd1, Chd5, Chd9, Chn1, Chrm1, Chrna4, Chrnd, Chrne, Chst10, Chtop, Cimap1d, Cimip4, Cirsr, Cisd1, Cisd3, Cited1, Ckm, Clcn6, Cldn14, Cldn16, Cldn2, Cldn3, Clec16a, Clec18a,
Clec4f, Clic3, Clip2, Clptm1l, Cmas, Cmip, Cmklr2, Cnksr1, Cnot6, Cnrip1, Cntnap1, Cntnap5c, Col11a2, Col15a1, Col20a1, Col25a1, Col4a2, Col7a1, Col9a2, Colec11, Comtd1, Cops4, Coq10a, Coq8a, Coq9,
Coro1a, Coro6, Cox10, Cox5b, Cox6a2, Cox7a1, Cox7b, Cox8b, Cpe, Cpeb1, Cpm, Cpne7, Cpsf4l, Cpt1c, Cpt2, Cpz, Crabp2, Crb3, Crip2, Crisp2, Crlf2, Crybb2, Csf2, Csf2rb, Csnk1e,
Csnk1g2, Cst7, Ctcfl, Ctdsp2, Ctf2, Ctrc, Cts3, Cttnbp2nl, Cul4a, Cux1, Cwc25, Cxcl12, Cxcl14, Cxxc5, Cyb561a3, Cyb5r3, Cyp2d11, Cyp2d12, Cyp2d40, Cyth3, D2hgdh, D630045J12Rik, Dad1, Dand5, Dbn1,
Dcaf12l1, Dcaf4, Dcdc2b, Dclk1, Dcph1, Ddost, Ddx17, Ddx41, Ddx47, Ddx54, Defa40, Dema1, Dennd1c, Dgat1, Dgkh, Dgkz, Dhcr24, Dhrs3, Dhx58, Dixdc1, Dkk1, Dlat, Dlg3, Dlx3, Dlx6,
Dmrta2, Dnah8, Dnajb8, Dnajc15, Dnajc16, Dnase1, Doc2g, Dok3, Dpep3, Dph5, Dpp10, Drap1, Drc11, Drc3, Duox1, Duoxa1, DUSP13, Dvl2, Dync1li1, Dync2li1, Dynlt1a, Ear1, Ebp, Echs1, Ecscr,
Edem3, Edn2, Eeig1, Eeig2, Efcab3, Efcab6, Efcc1, Efhc1, Efhd1, Efna2, Egfl7, Egr1, Ehd1, Ehd3, Eif1ax, Eif2b4, Eif4a3, Elmod2, Elmod3, Elovl4, Eml1, Endod1, Endou, Eno1b, Entpd5,
Epb41, Ephb1, Ephb4, Eppk1, Epsti1, Ermn, Erp27, Esam, Esco1, Espn, Espnl, Esrp1, Esrp2, Ethe1, Etnk2, Evl, Exoc4, Exoc6, Exog, Exosc5, Extl1, Ezr, F11r, F13a1, F2,
F830016B08Rik, Fads3, Fam107a, Fam107b, Fam114a1, Fam174c, Fam178b, Fam216a, Fam220a, Fam228b, Fam234b, Fam240b, Fam3b, Fam50a, Fam53b, Fam72a, Fam81a, Fam98b, Fan1, Far1, Farp1, Fasn, Fbln5, Fbn1, Fbp1,
Fbrs, Fbrsl1, Fbxl15, Fbxl2, Fbxo2, Fbxo36, Fbxo4, Fbxo6, Fbxo7, Fbxw5, Fcnb, Fcrl6, Fcrl1, Ferd3l, Fermt3, Fgf14, Fgf16, Fgf4, Fgf5, Fgfr2, Fgr, Fhit, Fhl1, Fhl3, Figla,
Fis1, Fkbp10, Fkbp1a, Fkbp1b, Fkbp2, Fktn, Flt4, Fmnl1, Fndc4, Fndc5, Foxa2, Foxl3, Foxo4, Foxp3, Frem1, Fsaf1, Fscn2, Fsd1, Fstl1, Fstl4, Ftl1, Ftl2-ps, Fundc1, Fxr2, Fxyd7,
Fzd8, Fzd9, Gabbr2, Gabrr2, Galnt15, Gapdh, Garin5a, Gata5, Gatd3a, Gcat, Gcc2, Gcnt7, Gdi2, Gdpd5, Gemin4, Gfer, Ggnbp1, Ggt6, Ghdc, Ghr, Ghrh, Gins2, Gipc2, Gja4, Gjc2,
Gjd3, Glg1, Gli2, Glo1, Glod5, Glra4, Gls, Glyctk, Gm1123, Gm11545, Gm12695, Gm13889, Gm14391, Gm15427, Gm15455, Gm2663, Gm3336, Gm4736, Gm4841, Gm5082, Gm5105, Gm5113, Gm5780, Gm5935, Gm6121,
Gm6900, Gm826, Gm8817, Gmfb, Gmfg, Gmip, Gne, Gngt2, Gnmt, Golm2, Golt1a, Gosr1, Gp2, Gpat2, Gpd1l, Gper1, Gpi1, Gpld1, Gpr107, Gpr12, Gpr161, Gpr20, Gpr31c, Gpr35, Gpr37l1,
Gpr50, Gpr68, Gpr83, Gprc5c, Gps2, Gpx4, Gramd1a, Gramd1c, Grb7, Grik4, Grin2a, Grxcr1, Gse1, Gtf2ird1, Gtf3c4, Gtpbp2, Gtsf1, Gucy1b1, Guk1, Gzf1, Gzmm, H2ab1, H2AFB1, H2ax, Hand1,
Hars1, Hars2, Hcn2, Hcrt, Hdac7, Hebp1, Hectd3, Helz, Hemgn, Hexa, Hgfac, Hic1, Hif3a, Hilpda, Hipk4, Hivep3, Hmox2, Hnf4a, Hnrnpf, Hnrnph3, Homer2, Hoxa10, Hoxa11, Hoxb7, Hoxc8,
Hoxc9, Hoxd1, Hpcal4, Hsbp1, Hscb, Hsd3b1, Hspa1l, Hspa2, Hspa4l, Hspbp1, Hspd1, Hspe1, Hspg2, Htra1, Hyal4, Ica1l, Id4, Idh3g, Ifnar2, Ifnl3, Ift122, Igfbp6, Igflr1, Ighmbp2, Igsf3,
Igsf9b, Ihh, Il10ra, Il10rb, Il13, Il17c, Il17rc, Il18bp, Il1rn, Il22, Il27, Il3, Il4i1, Inafm1, Inf2, Inha, Inhbe, Ino80, Inpp4a, Inpp5a, Ins2, Insc, Ints10, Ints3, Ints8,
Ipo13, Iqcf4, Iqsec1, Irf3, Irf7, Irx6, Isg20l2, Itga9, Itgad, Itpk1, Itpr2, Itpripl1, Izumo1, Jade1, Jag1, Jagn1, Katnal1, Kcna10, Kcnb1, Kcnc4, Kcnh6, Kcnj12, Kcnj4, Kcnj5, Kcnj6,
Kcnk2, Kcnk4, Kcnk7, Kctd20, Kdm1a, Kdm5a, Khdc1a, Khdc1b, Khdc1c, Khk, Kif16b, Kif5a, Kif9, Kit, Klc1, Klf1, Klf13, Klhdc7b, Klhl3, Klhl34, Klhl35, Klhl40, Klk5, Kmt2a, Kmt2e,
Kncn, Kndc1, Kng1, Kng2, Krt19, Krt2, Krt25, Krt31, Krt34, Krt4, Krt42, Krt80, Krtap3-2, Krtap6-3, Krtcap2, Ksr2, Ky, Kyat1, Kyat3, Lamc3, Larp6, Lca5l, Lcn10, Lcn5, Lcn6,
Lcn8, Lctl, Ldc1, Lemd1, Lgals3, Lim2, Lima1, Limch1, Lin9, Lingo1, Lingo2, Liph, Lkaaear1, Lman2, Lmtk2, Lnx1, LOC100040022, LOC100040160, LOC100502921, Loxl3, Loxl4, Lpar5, Lrfn4, Lrp5, Lrrc14b,
Lrrc23, Lrrc39, Lrrc42, Lrrc61, Lrrc74a, Lrrc8d, Lrrc9, Ltbp2, Ltc4s, Ltk, Lxn, Lypd6b, Lysmd2, Lyst, Lyve1, Lyz3, Lztr1, Lzts2, Mab21l4, Macf1, Macroh2a2, Maea, Maff, Mafk, Mageb16,
Mageh1, Magoh, Magt1, Mal, Maml3, Gck, Map7d1, Mapk12, Mapk1ip1l, Mapk8ip1, Mars1, Masp2, Matk, Maz, Mb, Mbd3, Mbd4, Mcm2, Mcm3, Med11, Med16, Med22, Med26, Mefv, Megf8,
Meis3, Meox1, Mettl25b, Mfap4, Mfrp, Mfsd2b, Mgme1, Mia, Micos13, Mif-ps6, Mill2, Mims2, Minpp1, Mis18bp1, Misp, Mkks, Mlx, Mmd2, Mmel1, Mmp2, Mmp23, Mmp9, Mmrn2, Morc2b, Mov10,
Mov10l1, Moxd2, Mphosph6, Mrgpre, Mrpl12, Mrpl21, Mrpl32, Mrpl38, Mrpl49, Mrpl51, Mrps12, Mrps16, Mrps18a, Mrps24, Mrps26, Mrps34, Mrs2, Ms4a1, Msh3, Msl1, Mslnl, Msrb1, Mta1, Mta2, Mta3,
Mag, Mtch2, Mterf4, Mtmr12, Mtmr14, Mtrf1, Muc1, Muc13, Muc5b, Mutyh, Mvd, Mx1, Mxd4, Mybpc2, Mybpc3, Mybph, Mycbp2, Myf6, Myh6, Mymk, Myo18a, Myzap, Nacad, Nadk, Nanos2,
Napg, Nav1, Nav2, Nckap5, Ncoa2, Ncoa4, Ndor1, Ndufa13, Ndufb11b, Ndufb2, Ndufs2, Ndufs7, Ndufv3, Neb, Necab2, Nectin2, Nedd9, Nek2, Nek9, Nelfcd, Neurl1b, Neurl2, Neurod2, Neurod6, Neurog3,
Nf2, Nfasc, Nfatc2, Nfyb, Ngef, Niban1, Niban3, Nipal3, Nisch, Nkap, Nkiras1, Nkx1-2, Nlgn3, Nol10, Nol4l, Nom1, Nos1ap, Notch4, Nova2, Npb, Npff, Npffr1, Nploc4, Nppc, Npr2,
Nr1d1, Nr1i2, Ear2, Sf1, Nr6a1, Nrg1, Nrgn, Nrxn1, Nscme3l, Nsg2, Ntmt1, Ntrk2, Nubp2, Nup37, Nutf2, Nwd2, Nxf1, Nxnl2, Nxph4, Nyap1, Oas1a, Oas1d, Oas1g, Oas1h, Oas2,
Obsl1, Ociad1, Ogfod3, Ogfr, Ogfrl1, Olig1, Olig2, Oma1, Onecut3, Or10ad1c, Or10g9, Or10p1, Or2ag17, Or2ak6, Or2l13b, Or2r11, Or2r3, Or2y1d, Or4a68, Or4c58, Or4e5, Or51k1, Or51t4, Or52s19, Or5ac15,
Or5ac20, Or5ac22, Or5ac25, Or5an1c, Or5d43, Or5p50, Or5p51, Or5p62, Or5p81, Or7e170, Or7e176, Or7g30, Or8b8, Or8c8, Or8s5, Orai1, Orc2, Os9, Oscar, Otop2, P2rx1, Pabpn1l, Pacsin1, Pacsin2, Padi2,
Pak6, Palm, Pals1, Pan3, Panx1, Paqr4, Paqr6, Paqr9, Parl, Parp3, Parvb, Pate2, Pax1, Pbld2, Pbx2, Pbxip1, Pcbp1, Pcbp2, Pcdh1, Pcgf2, Pcgf3, Pcsk5, Pcx, Pcyox1l, Pde12,
Pde2a, Pde4dip, Pde5a, Pde7a, Pdgfa, Pdgfra, Pdzd7, Pepf, Pex11b, Pex16, Pex5, Pfdn4, Pfn4, Pgap3, Phactr1, Phactr3, Phc1, Phf5a, Phka1, Phkb, Phlpp2, Pias4, Pigk, Pilra, Pim1,
Pithd1, Pitpnm1, Piwil2, Pkp1, Pla2g4c, Plaur, Plcd3, Plcg1, Plch2, Pld3, Plec, Plekhg5, Plekhj1, Plekhs1, Plin5, Plxnb3, Pnliprp2, Pnma8b, Pnp2, Pnpla2, Podxl2, Poldip3, Polr2b, Rbp7, Polr2i,
Polr2l, Polr3d, Popdc3, Pou5f1, Ppara, Ppcdc, Ppdpf, Ppfia3, Ppl, Ppme1, Ppp1r10, Ppp1r13l, Ppp1r17, Ppp1r18, Ppp1r3d, Ppp1r9b, Ppp2r3d, Ppp4r3a, Ppp4r3c1, Ppp6r3, Pqbp1, Pramel15, Pramel19, Pramel27, Pramel3c,
Pramel3d, Pramel3e, Pramel6, Prb1c, Prdm11, Prdm5, Prelid1, Prf1, Prkab1, Prkaca, Prkar2b, Prkca, Prkcz, Prkx, Prmt2, Proc, Prok1, Prorsd1, Prpf40a, Prpf40b, Prps1, Prr12, Prr23a1, Prr23a3, Prr3,
Prr5l, Prrc2a, Prrc2b, Prrc2c, Prrg3, Prss28, Prss52, Prss53, Psd, Psma3, Psmd7, Psors1c2, Ptchd3, Ptgdr, Ptgds, Pgf, Ptk7, Ptma, Ptp4a3, Ptpa, Ptpn2, Ptpn5, Ptpn6, Pusl1, Pwwp4b,
Qrfp, Rab11fip1, Rab11fip4, Rab21, Rab22a, Rab25, Rab31, Rab37, Rab39a, Rab43, Rab44, Rabl6, Radx, Ranbp10, Rap1gap, Rapgef3, Rapgef5, Rarg, Rasgef1a, Rasgef1c, Rasgrp3, Rasl10b, Rbm33, Rbm4b, Rbms2,
Rbp3, Rd3, Rdh7, Recql, Recql5, Reep6, Relt, Repin1, Retreg1, Rfc2, Rfx6, Rgl2, Rgma, Rgs12, Rgs2, Rgs3, Rhobtb1, Rhox1, Rhox10, Rhox7a, Riiad1, Rimkla, Rin3, Rinl, Riok1,
Rnase11, Rnase13, Rnase6, Rnf11, Rnf125, Rnf167, Rnf39, Romo1, Ropn1l, Ror2, Rpia, Rpl10a, Rpl18a, Rpl36al, Rpl7a, Rpn1, Rpp25, Rprd1b, Rps2, Rps6kl1, Rptn, Rrh, Rrp15, Rrp9, Rsl1,
Rsl24d1, Rsph3a, Rtcb, Rtl5, Rtn4rl2, Rtp4, Ruvbl2, Rxrb, S100a2, S100a5, Cabp1, S1pr2, Sac3d1, Sacm1l, Sall4, Samd12, Samd4b, Samd8, Sar1a, Sarm1, Sars2, Sav1, Sbk3, Scamp5, Scarb2,
Scarf2, Scd3, Scn3a, Scn4a, Scn4b, Scn8a, Scnn1b, Scrt1, Scyl1, Sdhaf4, Sdhb, Sec14l2, Sec22a, Sel1l, Selenos, Selenot, Sema3b, Sema3g, Sema6b, Semp2l1, Semp2l2b, Serp2, Serpina1a, Serpina1c, Serpina1d,
Serpina1e, Serpina3a, Serpinb9, Serpinh1, Sertad3, Set, Setd3, Setd4, Sez6l, Sf3a2, Sfn, Sft2d3, Sgce, Sgpp2, Sgta, Sh2b3, Sh3bp2, Sh3rf3, Shank3, Shf, Shfl, Shisa2, Shisa9, Shisal2a, Sidt1,
Sin3b, Sipa1, Sipa1l3, Sirpb1b, Sirt2, Skic3, Slamf6, Slc12a8, Slc12a9, Slc13a2, Slc13a3, Slc14a2, Slc16a11, Slc16a13, Slc16a5, Slc18a2, Slc20a1, Slc22a7, Slc23a2, Slc24a2, Slc25a10, Slc25a32, Slc25a42, Slc29a2, Slc2a1,
Slc2a2, Slc2a9, Slc30a3, Slc35b3, Slc35c1, Slc35f3, Slc36a3, Slc37a4, Slc38a3, Slc38a8, Slc39a3, Slc39a5, Slc3a2, Slc43a2, Slc45a3, Slc45a4, Slc46a2, Slc5a5, Slc5a6, Slc60a2-ps2, Slc6a17, Slc6a21, Slc6a7, Slc7a5, Lat2,
Slc9a3, Slc9a6, Slco2a1, Slco5a1, Slfn8, Smad6, Smap2, Smchd1, Smco3, Smim23, Smim24, Smim5, Smok2b, Snap47, Snapc2, Sncaip, Sncg, Snip1, Snrnp35, Sntn, Snx5, Snx8, Sohlh2, Sox10, Sox18,
Sp7, Spag9, Spata25, Spata31d1c, Spdye4a, Spem2, Spink1, Spink14, Spink4, Spint2, Spmap2, Spred1, Sprtn, Spsb3, Spsb4, Sptssa, Srbd1, Srcin1, Srd5a2, Srgap2, Ssr4, Sstr5, St6galnac1, St6galnac6, St8sia2,
St8sia6, Stag3, Stard7, Stat4, Steap3, Stil, Stk10, Stk32c, Stk40, Stn1, Stox1, Stpg1, Stra6, Stra6l, Stub1, Stxbp6, Styxl1, Sult2b1, Sun2, Surf2, Susd4, Susd5, Sv2b, Syce1l, Sycp1,
Sympk, Syncrip, Syndig1, Syt12, Syt15, Szrd1, Taco1, Tada2b, Taf9b, Tagln, Taldo1, Tango2, Tapbp, Tarm1, Tasp1, Tbata, Tbc1d14, Tbc1d22b, Tbc1d9, Tbcb, Tbl1x, Tbr1, Tbx10, Tbx21, Tc2n,
Tcap, Tcf3, Tcf7l2, Tcirg1, Tcl1, Tcp1, Tektl1, Tent4a, Tepsin, Tesc, Tesmin, Tex35, Tfeb, Tfip11, Tgfb1, Tgfbr3l, Tgm6, Thap7, Thra, Thrb, Tiam2, Tigar, Timm17b, Timm29, Timm8a2,
Tiprl, Tjap1, Tjp2, Tlcd3b, Tlr2, Tm2d2, Tm4sf5, Tm7sf2, Tm9sf1, Tm9sf4, Tmc2, Tmco5a, Tmed2, Tmem101, Tmem151a, Tmem164, Tmem174, Tmem176a, Tmem176b, Tmem183a, Tmem184a, Tmem198, Tmem210, Tmem214, Tmem217,
Tmem268, Tmem270, Tmem44, Tmem45b, Tmem63c, Tmem74b, Tmem86b, Tnfrsf13c, Tnfrsf25, Tnip1, Tnnt3, Tom1l2, Tomm20, Tomm22, Tomm5, Top1mt, Topbp1, Tpbg, Tpd52l1, Tpm1, Tpp1, Tppp, Tprg1, Tprg1l, Tpst2,
Tra2a, Traf3ip3, Trem3, Treml2, Trhde, Trim13, Trim17, Trim35, Trim46, Trip12, Trip13, Trip6, Trmu, Troap, Trp73, Trpc4, Trpc4ap, Trpv6, Tsacc, Tsc1, Tsc22d2, Tsen34, Tshz3, Tspan2, Tspan32,
Tssk2, Tssk6, Ttc17, Ttc23l, Ttc5, Ttll13, Ttll7, Ttn, Ttyh2, Tuba3b, Tut7, Txndc17, Txnrd1, Tymp, Tyw3, U2surp, Ubash3b, Ube2h, Ube2l3, Ube2v1, Ubl3, Ubl4a, Ubxn7, Ulk3, Unc13a,
Unkl, Uqcc2, Uqcr11, Uqcrfs1, Ush1g, Usp22, Usp35, Usp53, Usp7, Utp23, Vash2, Vgf, Vil1, Vkorc1l1, Vmn1r30, Vmn2r81, Vmn2r94, Vmp1, Vps13c, Vps16, Vps4a, Vps52, Vps8, Vrk1, Vsir,
Vtn, Vwa3a, Vwce, Wdr38, Wdr48, Wdr62, Wdr83, Wdr93, Wfdc15b, Wfdc9, Whamm, Wnk2, Wnt8a, Wsb2, Xaf1, Xkr5, Xkr7, Xkr8, Xlr4b, Xlr5a, Xlr5b, Xlr5c, Xtbd1, Ywhag, Ywhaq,
Zbed4, Zbtb1, Zbtb25, Zbtb32, Zbtb40, Zc3h18, Zc3h8, Zcchc14, Zdhhc12, Zdhhc22, Zfp1006, Zfp119a, Zfp12, Zfp14, Zfp146, Zfp219, Zfp239, Zfp260, Zfp267, Zfp277, Zfp346, Zfp367, Zfp385b, Zfp42, Zfp429,
Zfp449, Zfp558, Zfp57, Zfp574, Zfp62, Zfp622, Zfp623, Zfp64, Zfp655, Zfp707, Zfp715, Zfp74, Zfp740, Zfp747, Zfp775, Zfp830, Zfp85, Zfp87, Zfp957, Zfp992, Zfyve28, Zg16, Zglp1
